spermatogenic failure 77
Homo sapiens, Rat Genome Database disease ontology annotations

A spermatogenic failure characterized by extreme oligozoospermia or azoospermia that has material basis in homozygous or compound heterozygous mutation in the FKBP6 gene on chromosome 7q11.23.

Identifier: DOID:0070576
Synonyms: SPGF77
Parent terms: is a autosomal recessive disease; is a spermatogenic failure
Evidence codes: IAGP association of genotype and phenotype

Genes annotated directly (1):
- FKBP6 (FKBP prolyl isomerase family member 6 (inactive)): IAGP from OMIM; IAGP from ClinVar PMID:25741868
